leukopenia
Saccharomyces cerevisiae S288C, Alliance of Genome Resources disease annotations

A leukocyte disorder that is characterized by a decrease in the number of white blood cells (leukocytes) found in the blood, which places individuals at increased risk of infection.

Identifier: DOID:615
Synonyms: leucopenia; leukocytopenia; leukocytopenias; leukopenias
Parent terms: is a leukocyte disease
Child terms with annotated genes: reticular dysgenesis (1); agranulocytosis (27); lymphopenia (4)
Evidence codes: IEA electronic annotation

Associated genes (1):
- GTT2 (glutathione transferase GTT2): implicated via orthology, IEA based on GSTT1 (Hsa)

Further genes annotated to more specific terms (30):
- ADK1 (adenylate kinase ADK1)
- AIP1 (Aip1p)
- APL6 (AP-3 complex subunit beta)
- DBF4 (protein serine/threonine kinase activating protein DBF4)
- EST2 (telomerase reverse transcriptase)
- GAT1 (Gat1p)
- GLT1 (glutamate synthase (NADH))
- GZF3 (Gzf3p)
- HAM1 (nucleoside triphosphate pyrophosphohydrolase HAM1)
- HSP104 (chaperone ATPase HSP104)
- HSP78 (chaperone ATPase HSP78)
- LAS17 (actin-binding protein LAS17)
- LHS1 (Hsp70 family chaperone LHS1)
- OST3 (dolichyl-diphosphooligosaccharide--protein glycotransferase OST3)
- OST6 (dolichyl-diphosphooligosaccharide--protein glycotransferase)
- POL3 (DNA-directed DNA polymerase delta POL3)
- RAD10 (DNA repair protein RAD10)
- RAD26 (DNA-dependent ATPase RAD26)
- RAD3 (TFIIH/NER complex ATP-dependent 5'-3' DNA helicase subunit RAD3)
- RET3 (coatomer subunit zeta)
- SEC61 (translocon subunit SEC61)
- SOD2 (superoxide dismutase SOD2)
- SRP54 (RNA-binding signal recognition particle subunit SRP54)
- SRP68 (signal recognition particle subunit SRP68)
- SSH1 (Ssh1p)
- STE6 (ATP-binding cassette a-factor transporter STE6)
- USB1 (phosphoric diester hydrolase)
- VPS45 (Vps45p)
- VRP1 (Vrp1p)
- YCF1 (ATP-binding cassette glutathione S-conjugate transporter YCF1)
